# DANCR (differentiation antagonizing non-protein coding RNA)

Organism: Homo sapiens
Source: LncTarD

Positively regulated targets (38):
- MSI2 (musashi RNA binding protein 2): Urinary bladder cancer, ceRNA(miR-149), tumor malignant transformation(-); PMID 30419948
- CDH2 (cadherin 2): Osteosarcoma, cell proliferation(+);cell migration(+);cell invasion(+);p38/MAPK signaling pathway(-); PMID 31727012
- NRAS (NRAS proto-oncogene, GTPase): Colorectal cancer, ceRNA(miR-145-5p), prognosis; PMID 33956301
- SOX5 (SRY-box transcription factor 5): Osteosarcoma, ceRNA(miR-216a-5p), cancer progression(+);cell autophagy(+); PMID 31918278
- TNF (tumor necrosis factor): Osteoporosis, biomarker(+); PMID 25660720
- EZH2 (enhancer of zeste 2 polycomb repressive complex 2 subunit): Gastric cancer, interact with protein, cell migration(-);cell invasion(-); Malignant glioma, interact with protein, cell invasion(+);cell migration(+);cell proliferation(+);apoptosis process(-); Calcification of the ligamentum flavum, interact with protein, cell proliferation(+);cell differentiation(-);calcium signaling pathway(-); PMID 28951520, 33293663, 30368870
- TGFBR1 (transforming growth factor beta receptor 1): Cervical cancer, ceRNA(miR-665), cell proliferation(+);cell metastasis(+);ERK/SMAD signaling pathway(); PMID 30582654
- ATG16L1 (autophagy related 16 like 1): Acute myeloid leukemia, ceRNA(miR-874-3P), chemoresistance(+); PMID 33638615
- HIF1A (hypoxia inducible factor 1 subunit alpha): Nasopharynx carcinoma, RNA stability;interact with mRNA, cell metastasis(+);cancer progression(+); PMID 30555573
- KLF12 (KLF transcription factor 12): Hepatocellular carcinoma, ceRNA(miR-216a-5p), cell proliferation(+);cell invasion(+);cell migration(+);apoptosis process(-); PMID 30430564
- JAK2 (Janus kinase 2): Osteoarthritis, ceRNA(miR-216a-5p), cell proliferation(+);apoptosis process(-);inflammatory response(+); Osteoarthritis, ceRNA(miR-216a-5p), cell proliferation(+);apoptosis process(-);JAK2/STAT3 signaling pathway(+);inflammatory response(+); PMID 30361290
- JAG1 (jagged canonical Notch ligand 1): Prostate cancer, ceRNA(miR-34a-5p), chemoresistance(+); PMID 31371987
- SOX2 (SRY-box transcription factor 2): Nasopharynx carcinoma, interact with protein, cell proliferation(+);colony formation(+);tumorigenesis(+);prognosis(-); PMID 32971057
- MMP16 (matrix metallopeptidase 16): Pancreatic cancer, ceRNA(miR-33b), cell proliferation(+);cell invasion(+);epithelial to mesenchymal transition(+); PMID 31515968
- AKT2 (AKT serine/threonine kinase 2): Gastric cancer, ceRNA(miR-194), apoptosis process(+); PMID 34548487
- PLAU (plasminogen activator, urokinase): Urinary bladder cancer, interact with protein, cell proliferation(+);cell metastasis(+);IL-11-STAT3 signaling pathway(+); PMID 30660488
- MIR145 (microRNA 145): Ovarian cancer, sponge, cell growth(+);angiogenesis(+); PMID 31545000
- PSMD10 (proteasome 26S subunit, non-ATPase 10): Hepatocellular carcinoma, protien stability, chemoresistance(+);IL-6/STAT3 signaling pathway(+); PMID 32103983
- FOXC2 (forkhead box C2): Esophagus squamous cell carcinoma, ceRNA(miR-4707-3p), angiogenesis(+); PMID 32341351
- CCND1 (cyclin D1): Urinary bladder cancer, interact with protein, cell proliferation(+);cell metastasis(+);IL-11-STAT3 signaling pathway(+); PMID 30660488
- IGF2 (insulin like growth factor 2): Ovarian cancer, cell proliferation(+);cell migration(+);cell invasion(+); PMID 31114986
- IL6 (interleukin 6): Osteoporosis, biomarker(+); PMID 25660720
- KLF5 (KLF transcription factor 5): Ovarian cancer, ceRNA(miR-214), cell viability(+);cell invasion(+);cell migration(+);apoptosis process(-); PMID 32417846
- HMGA2 (high mobility group AT-hook 2): Lung adenocarcinoma, cell invasion(+); PMID 30535487
- E2F2 (E2F transcription factor 2): Pancreatic cancer, ceRNA(miR-214-5p), cell proliferation(+);cell migration(+);cell invasion(+);cell growth(+);prognosis; PMID 31213582
- RXRA (retinoid X receptor alpha): Triple-negative breast cancer, phosphorylation, tumorigenesis(+);PI3K/AKT signaling pathway(+); PMID 30518934
- PIK3CA (phosphatidylinositol-4,5-bisphosphate 3-kinase catalytic subunit alpha): Triple-negative breast cancer, tumorigenesis(+);PI3K/AKT signaling pathway(+); PMID 30518934
- IL11 (interleukin 11): Urinary bladder cancer, interact with protein, cell proliferation(+);cell metastasis(+);IL-11-STAT3 signaling pathway(+); PMID 30660488
- ZEB1 (zinc finger E-box binding homeobox 1): Cervical cancer, ceRNA(miR-145-3p), cancer progression(+); Esophagus squamous cell carcinoma, ceRNA(miR-33a-5p), cell proliferation(+);cell metastasis(+); PMID 34233586, 31401160
- MDM2 (MDM2 proto-oncogene): Colon cancer, ceRNA(miR-518a-3p), cell proliferation(+);cell viability(+);cell metastasis(+);tumorigenesis(+); PMID 32423468
- XBP1s: Ischemic stroke, ceRNA(miR-33a-5p), cell proliferation(-);cell migration(-);angiogenesis(-);WNT/beta-catenin signaling pathway(-); PMID 31986122
- MMP9 (matrix metallopeptidase 9): Retinoblastoma, ceRNA(miR-34c;miR-613), cancer progression(+);cell metastasis(+); Urinary bladder cancer, cell proliferation(+);cell metastasis(+);IL-11-STAT3 signaling pathway(+); PMID 29744877, 30660488
- SPHK2 (sphingosine kinase 2): Osteoarthritis, ceRNA(miR-577), cell proliferation(+);apoptosis process(-); PMID 29678573
- ERBB2 (erb-b2 receptor tyrosine kinase 2): Non-small cell lung cancer, ceRNA(miR-1225-3p), cell invasion(+);cell migration(+); PMID 33577030
- ROCK1 (Rho associated coiled-coil containing protein kinase 1): Cervical cancer, ceRNA(miR-335-5p), cancer progression(+); PMID 30362591
- AXL (AXL receptor tyrosine kinase): Osteosarcoma, ceRNA(miR-33a-5p), cancer progression(+);cell stemness(+); PMID 28642170
- STAT3 (signal transducer and activator of transcription 3): Nasopharynx carcinoma, interact with protein, cancer progression(+); PMID 30849642
- RAB1A (RAB1A, member RAS oncogene family): Malignant glioma, ceRNA(miR-634), cancer progression(+); PMID 29301870

Negatively regulated targets (18):
- CDH1 (cadherin 1): Osteosarcoma, cell proliferation(+);cell migration(+);cell invasion(+);p38/MAPK signaling pathway(-); PMID 31727012
- CDKN1A (cyclin dependent kinase inhibitor 1A): Ovarian cancer, cell proliferation(+); Non-small cell lung cancer, cell migration(+);cell invasion(+);epithelial to mesenchymal transition(+);cell cycle(+);cell proliferation(+);apoptosis process(-); PMID 29180471, 30613152
- CTNNB1 (catenin beta 1): Hepatocellular carcinoma, RNA stability, cell stemness(+); PMID 25964079
- FBP1 (fructose-bisphosphatase 1): Cholangiocarcinoma, DNA methylation, cell growth(+);cell migration(+); PMID 31383847
- FOXO1 (forkhead box O1): Osteonecrosis, cell proliferation(+);cell differentiation(-); Gastric cancer, ubiquitination degradation, cell invasion(+);metastasis process(+); PMID 32714991, 31894487
- KLF6 (KLF transcription factor 6): Septic acute kidney injury, cancer progression(-); PMID 32222722
- miR-135a: Prostate cancer, sponge, chemoresistance(+);cell proliferation(+);apoptosis process(-); PMID 31486484
- miR-216a-5p: Oral squamous cell carcinoma, sponge, cell growth(+);cell migration(+);apoptosis process(-); Breast cancer, sponge, cell proliferation(+);cell migration(+);tumor growth(+); PMID 32860589, 30910842
- miR-758-3p: Non-small cell lung cancer, cell proliferation(+);cell migration(+);cell invasion(+); PMID 29635134
- MIR214 (microRNA 214): Septic acute kidney injury, sponge, cancer progression(-); PMID 32222722; Endometrial cancer, sponge, cell proliferation(+);apoptosis process(-); PMID 31161373
- MIR216A (microRNA 216a): Lung cancer, sponge, tumorigenesis(+); PMID 29651883
- NPTN-IT1 (NPTN intronic transcript 1): Gastric cancer, histone modification, cell migration(+);cell invasion(+); Gastric cancer, expression regulation, cell migration(+); PMID 28951520, 32185664
- p-p38MAPK: Osteosarcoma, cell proliferation(+);cell migration(+);cell invasion(+);p38/MAPK signaling pathway(-); PMID 31727012
- PTEN (phosphatase and tensin homolog): Nasopharynx carcinoma, transcriptional regulation, radiosensitivity(-);cell growth(+); PMID 30568463
- SOCS3 (suppressor of cytokine signaling 3): Breast cancer, interact with protein, cell metastasis(+); PMID 31860165
- TGFB1 (transforming growth factor beta 1): Osteoarthritis, cell proliferation(+); PMID 31074173
- TIMP2 (TIMP metallopeptidase inhibitor 2): Prostate cancer, histone modification, cell invasion(+); PMID 27191265
- TIMP3 (TIMP metallopeptidase inhibitor 3): Prostate cancer, histone modification, cell invasion(+); PMID 27191265

Targets, other relation (3):
- ILF3 (interleukin enhancer binding factor 3): Nasopharynx carcinoma, interact with protein, cell metastasis(+);cancer progression(+); PMID 30555573
- ILF2 (interleukin enhancer binding factor 2): Nasopharynx carcinoma, interact with protein, cell metastasis(+);cancer progression(+); PMID 30555573
- HDAC3 (histone deacetylase 3): Gastric cancer, interact with protein, cell migration(-);cell invasion(-); PMID 28951520
